Organism: Mus musculus
Source: MSigDB 2026.2.Mm, GO cellular component

Members (6):
Mcm3ap Sem1 Pcid2 Cetn2 Eny2 Cetn3

Gene set: GOCC_TRANSCRIPTION_EXPORT_COMPLEX_2
transcription export complex 2
Exact source: GO:0070390
